cellular response to glucose stimulus
Homo sapiens, Harmonizome dataset GO Biological Process Annotations 2023

Any process that results in a change in state or activity of a cell (in terms of movement, secretion, enzyme production, gene expression, etc.) as a result of a glucose stimulus. (Gene Ontology, GO_0071333)

Link: http://amigo.geneontology.org/amigo/term/GO_0071333
Set type: biological process
Association: gene-biological process associations from curated gene annotations
Measurement: association by literature curation

Genes (35):
- PRKACA (protein kinase cAMP-activated catalytic subunit alpha)
- NKX6-1 (NK6 homeobox 1)
- RAB11FIP2 (RAB11 family interacting protein 2)
- PDK3 (pyruvate dehydrogenase kinase 3)
- PRKAA2 (protein kinase AMP-activated catalytic subunit alpha 2)
- PTPRN2 (protein tyrosine phosphatase receptor type N2)
- RAB11B (RAB11B, member RAS oncogene family)
- GAS6 (growth arrest specific 6)
- KCNB1 (potassium voltage-gated channel subfamily B member 1)
- XBP1 (X-box binding protein 1)
- RAB11FIP5 (RAB11 family interacting protein 5)
- PDX1 (pancreatic and duodenal homeobox 1)
- AGER (advanced glycosylation end-product specific receptor)
- PTPRN (protein tyrosine phosphatase receptor type N)
- CYP7A1 (cytochrome P450 family 7 subfamily A member 1)
- SELENOT (selenoprotein T)
- MLXIPL (MLX interacting protein like)
- ZNF236 (zinc finger protein 236)
- RACK1 (receptor for activated C kinase 1)
- PCK1 (phosphoenolpyruvate carboxykinase 1)
- PCK2 (phosphoenolpyruvate carboxykinase 2, mitochondrial)
- GPER1 (G protein-coupled estrogen receptor 1)
- SLC39A14 (solute carrier family 39 member 14)
- ADCY8 (adenylate cyclase 8)
- TRA2B (transformer 2 beta homolog)
- UNC13B (unc-13 homolog B)
- ZBTB20 (zinc finger and BTB domain containing 20)
- ERN1 (endoplasmic reticulum to nucleus signaling 1)
- PAX2 (paired box 2)
- UCP2 (uncoupling protein 2)
- SOX4 (SRY-box transcription factor 4)
- CLTRN (collectrin, amino acid transport regulator)
- LIN28A (lin-28 RNA binding posttranscriptional regulator A)
- PRKAA1 (protein kinase AMP-activated catalytic subunit alpha 1)
- IGF1R (insulin like growth factor 1 receptor)
